Organism: Homo sapiens
Source: Enrichr library Rare Diseases AutoRIF ARCHS4 Predictions
Set type: genes associated with a disease
Resource: https://amp.pharm.mssm.edu/geneshot/

Genes (200):
HMGXB3 MFN2 AKT1S1 STRN4 ABL1 EIF3B GALNT2 RRBP1 ZDHHC5 GRINA NDST1 LRRC59 MAPKAPK2 SQSTM1 HUWE1 FAM168B RPTOR WDR1 IL13RA1 TNIP1 KHNYN MYH9 RAD23B MYO9B ACTN4
FAM120A SDF4 LAMP1 TJP2 KIF1C PICALM MPRIP TIMP2 TRIP12 SBF1 ANKRD52 TBC1D2B CALR PFKFB3 INPPL1 ERF CMTR1 MLEC SPSB1 FLII TRAPPC10 TLN1 USP12 USP19 ILRUN
INF2 NIBAN2 ESYT2 HNRNPL CARM1 FLNA FURIN MAPKAP1 GNB1 MGAT1 HIRA SEC16A SEPTIN9 ABCC1 HNRNPUL1 SMG5 MINK1 MYO1C TPM4 TRIP10 PKM UBE3C OSBP PRPF8 CDC50A
LMNA NFE2L1 NACC2 NUCB1 GBF1 ATXN7L3 MAFG B4GALT5 EIF4G1 MGAT4B PACSIN2 GPR107 CHMP4B PTPA CLUH PRRC2A DVL3 PHRF1 KIF13A CERS2 ARHGAP31 TMEM127 KDM5C ARHGEF2 SH3BP5L
ZC3H7B OGDH MAP4 TBC1D9B RAPGEF1 DLST LAMC1 RAB5C ADIPOR2 PRKACA REXO1 UBR4 ATRN PTPN11 GCN1 PLEKHM2 ANAPC2 INTS1 SLC39A7 PLXNB2 HTT NCOR2 LASP1 SBNO2 DENND5A
SCAF1 ATXN2L HDLBP P4HB NACC1 ISY1-RAB43 BOK CCAR2 ACIN1 TPCN1 NOMO1 BLTP2 MOGS ATP2A2 CRTAP SEC61A1 ARHGAP35 FOSL2 LONP1 CHPF2 SNX9 U2AF2 TAOK2 ARHGEF11 NOMO2
UBE2Z TMBIM1 TGOLN2 SUPT6H ITGB5 CTNNA1 LAMB2 CDC42BPB NPLOC4 CD81 SLC4A2 APLP2 NOTCH2 LRP1 SURF4 CLPTM1 CAPNS1 SLC12A4 CENPB ATP13A3 AP3D1 NAGLU GNS TNS3 OGFR
MMP14 SKI GAA ANO6 SENP3 SPTBN1 GLUD1 RAB35 TMEM63B PNPLA6 SZRD1 GANAB NOP9 GTF3C1 BAG6 APH1A IGF2R PXDC1 PLXND1 ZFP91 TFE3 ABCD1 AKT1 CYFIP1 UPF1

Set: Gigantism
